Organism: Homo sapiens
Source: Harmonizome dataset DisGeNET Gene-Disease Associations
Set type: disease
Association: gene-disease associations curated from genetic association studies
Measurement: genetic association by data aggregation from genome-wide association and other genetic association studies

Genes (7):
- SMN2 (survival of motor neuron 2, centromeric)
- AR (androgen receptor)
- TRPV4 (transient receptor potential cation channel subfamily V member 4)
- SMN1 (survival of motor neuron 1, telomeric)
- SOD1 (superoxide dismutase 1)
- PRNP (prion protein (Kanno blood group))
- IGFALS (insulin like growth factor binding protein acid labile subunit)

Set: Bulbospinal Neuronopathy
Link: https://www.disgenet.org/browser/0/1/0/C0393547
